Organism: Rattus norvegicus
Source: miEAA, GO Annotations indirect mature

microRNAs (17):
- rno-miR-29b-3p
- rno-miR-190a-5p
- rno-miR-21-5p
- rno-miR-93-5p
- rno-miR-29a-3p
- rno-miR-150-5p
- rno-miR-293-5p
- rno-miR-203a-3p
- rno-miR-133a-5p
- rno-miR-145-5p
- rno-miR-141-3p
- rno-miR-27b-3p
- rno-miR-338-3p
- rno-miR-499-5p
- rno-miR-29c-3p
- rno-miR-181a-5p
- rno-miR-218a-5p

microRNA set: positive regulation of cell adhesion (GO:0045785)
